Organism: Homo sapiens
Source: miEAA, HMDD precursor

microRNAs (4):
hsa-mir-142, hsa-mir-155, hsa-mir-511, hsa-mir-451a

microRNA set: Fungal Keratitis
